alcohol-forming long-chain fatty acyl-CoA reductase (NADP+) activity
Gallus gallus, Gene Ontology annotations

Catalysis of the reaction: a long-chain fatty acyl-CoA + 2 H+ + 2 NADPH = a long-chain primary fatty alcohol + CoA + 2 NADP+. A long-chain fatty acid has an aliphatic tail containing 13 to 22 carbons.

Identifier: GO:0102965
Parent terms: is a oxidoreductase activity, acting on the aldehyde or oxo group of donors, NAD or NADP as acceptor
Aspect: molecular function
Evidence codes: IEA electronic annotation; ISS sequence or structural similarity

Genes annotated directly (2):
- FAR1 (fatty acyl-CoA reductase 1): enables, IEA; ISS
- FAR2 (fatty acyl-CoA reductase 2): enables, IEA
